Disease: ring dermoid of cornea
Species: Rattus norvegicus
Database: Rat Genome Database disease ontology annotations
Description: A corneal disease characterized by annular limbal dermoids with corneal and conjunctival extension that has material basis in heterozygous mutation in the PITX2 gene on chromosome 4q25.
Identifier: DOID:0111548
Synonyms: bilateral, annular limbal dermoids with corneal and conjunctival extension; RDC; ring dermoid syndrome
Parent terms: is a autosomal dominant disease; is a corneal disease; is a dermoid cyst; is a conjunctival disease
Evidence codes: ISO sequence orthology

Genes annotated directly (1):
- Pitx2 (paired-like homeodomain 2): ISO from CTD; ISO from OMIM; ISO from ClinVar PMID:15378534
